Signaling by TGFBR3
Homo sapiens, Harmonizome dataset Reactome Pathways 2024

Link: https://reactome.org/PathwayBrowser/#/R-HSA-9839373
Set type: pathway
Association: protein-pathway associations from curated pathways
Measurement: association by literature curation

Genes (46):
MMP16 ARRB1 TCF4 TIMP1 MYCN GIPC1 PSEN1 HELLS TNRC6C SMAD4 TGFB1 TGFB2 TCF12 MYF6 APH1A TGFBR2 AGO2 PSEN2 KLF16 ARRB2 MOV10 AGO3 TGFBR3 APH1B FGF2
SMAD3 SP1 MYOG NCSTN AGO1 MYOD1 ACVR2A EP300 AGO4 MMP14 TGFBR1 INHBA TCF3 RARA MYF5 TNRC6A TIMP2 INHA RXRA PSENEN TNRC6B
